MAMDC2 (Homo sapiens): relations recorded in MSigDB transcription factor motif sets

MAMDC2 has its expression controlled by BACH1; BACH2; HAND1; HOXA4; JUN; SP1; ZEB1.